neuron differentiation
Homo sapiens, Harmonizome dataset GO Biological Process Annotations 2015

The process in which a relatively unspecialized cell acquires specialized features of a neuron. (Gene Ontology, GO_0030182)

Link: http://amigo.geneontology.org/amigo/term/GO:0030182
Set type: biological process

Genes (214):
GDF7, UNC5D, NEUROD1, SOX2, WNT8A, CDK5R1, EMX2, JAG1, GSX2, FGF20, SPOCK1, NAPA, MTPN, NNAT, EOMES, IFT172, LMO4, ISL2, NTRK1, NEUROG1, NKX2-2, NRBP2, ASCL1, GRXCR1, WNT7B,
EMX1, ATP2B2, WNT7A, OTP, COPS2, DYNC2H1, GIGYF2, SMARCA1, PHOX2B, BDNF, FOXA2, CBLN1, PROX1, NKD1, USH1G, PTF1A, ISL1, CEND1, WNT6, PSEN1, PTCH1, DAPK3, DICER1, BHLHE22, TLX1,
ERCC2, WNT5A, PROM1, SPINK5, DMRTA2, HOXD1, PTPRD, WNT3A, HIF1A, ZNF335, ULK1, GBX1, HELT, USH1C, NEUROD4, GPC2, LBX1, FZD2, WNT8B, EDN3, LRP6, CABP4, SMO, PSD3, ATXN2,
LHX5, SOX5, PAX7, HERC1, WNT4, CLN8, NFIX, MAP2K1, ALDH1A2, GDPD5, ROM1, POU4F1, RYK, ERCC3, LHX4, LMX1B, FZD5, ERBB4, FZD8, HOXA1, NKX2-1, BMP4, NTF3, BRSK2, FGFR3,
NLGN4X, AGTPBP1, ITM2C, NTRK3, PSD4, ID3, PAFAH1B1, HOXC8, FGF8, TAL1, WNT2B, IL1RAPL1, GRID2, CUX1, DRAXIN, LMX1A, BCL11B, GSX1, CTNNB1, PITX3, NR4A2, GFI1, MDGA2, FAIM2, VSX1,
FZD10, USH2A, RXRG, WNT11, FZD3, ID4, NTRK2, SOX11, SOX8, NGRN, MYEF2, TCTN1, VEGFA, SOX9, PSD2, ABT1, CEBPB, WNT9A, VSX2, SALL1, PITX2, NIF3L1, PSD, PHOX2A, RORA,
FZD4, PIGT, HIPK1, DDIT4, RAC1, HES5, ATP7A, ZC4H2, CHRDL1, HPRT1, MEF2C, PCSK9, CHD5, WNT3, LHX1, WNT16, STAT3, CACNA1A, POU4F3, CDK5, S1PR1, LHX3, WNT1, PAX3, BTG4,
LDB1, TBX20, NR2E1, NTF4, BRSK1, WNT2, GSDME, WNT10A, POU3F4, WNT9B, GATA2, FZD7, ADNP2, RUNX2, FOXN4, LEF1, POU3F2, MYO6, MCOLN3, MDGA1, WNT5B, IRX5, FZD1, PHLDA1, SHH,
SHANK3, WNT10B, TTC8, HIPK2, OLIG2, HAND2, CASP3, POU4F2, TULP3, SNPH, BARHL2, SOX4, UNCX, KNDC1
